GO term: Grb2-EGFR complex
Species: Rattus norvegicus
Database: Gene Ontology annotations
Description: A protein complex that contains the epidermal growth factor receptor (EGFR) and Grb2, and is involved in linking EGFR activation to the p21-Ras pathway.
Identifier: GO:0070436
Parent terms: is a plasma membrane protein complex
Aspect: cellular component
Evidence codes: ISO sequence orthology

Genes annotated directly (2):
- Grb2 (growth factor receptor bound protein 2): part of, ISO
- Tnk2 (tyrosine kinase, non-receptor, 2): part of, ISO
